Organism: Mus musculus
Source: miEAA, GO Annotations indirect mature

microRNAs (79):
mmu-miR-181a-5p, mmu-miR-3085-3p, mmu-miR-1927, mmu-miR-297b-3p, mmu-miR-466m-5p, mmu-miR-582-5p, mmu-miR-546, mmu-miR-136-5p, mmu-miR-1306-5p, mmu-miR-3064-5p, mmu-miR-29b-3p, mmu-miR-466f-3p, mmu-miR-340-5p, mmu-miR-717, mmu-miR-466n-5p, mmu-miR-466l-5p, mmu-let-7b-5p, mmu-miR-362-3p, mmu-miR-216b-5p, mmu-miR-330-5p, mmu-miR-125b-5p, mmu-miR-216a-5p, mmu-miR-124-3p, mmu-miR-3473d, mmu-miR-466p-3p,
mmu-miR-466j, mmu-miR-466o-3p, mmu-miR-466p-5p, mmu-miR-342-3p, mmu-miR-466h-5p, mmu-miR-466e-5p, mmu-miR-466b-3p, mmu-miR-466a-3p, mmu-miR-466f, mmu-miR-148b-3p, mmu-miR-7a-5p, mmu-miR-5133, mmu-miR-466d-3p, mmu-miR-669m-5p, mmu-miR-1b-5p, mmu-miR-1933-3p, mmu-miR-466e-3p, mmu-miR-1198-5p, mmu-miR-326-3p, mmu-miR-3068-5p, mmu-miR-152-3p, mmu-miR-143-3p, mmu-miR-301b-3p, mmu-miR-19b-3p, mmu-miR-148a-3p,
mmu-miR-15a-5p, mmu-miR-1960, mmu-miR-329-3p, mmu-miR-467g, mmu-miR-34b-5p, mmu-miR-3077-3p, mmu-miR-377-3p, mmu-miR-128-3p, mmu-miR-466k, mmu-miR-466m-3p, mmu-miR-320-3p, mmu-miR-706, mmu-miR-466a-5p, mmu-miR-1187, mmu-miR-7b-5p, mmu-miR-122-5p, mmu-miR-466f-5p, mmu-miR-24-3p, mmu-miR-149-5p, mmu-miR-466i-3p, mmu-miR-511-3p, mmu-miR-3089-5p, mmu-miR-466d-5p, mmu-miR-466c-3p, mmu-miR-674-5p,
mmu-miR-5114, mmu-miR-3475-3p, mmu-miR-3106-5p, mmu-miR-466i-5p

microRNA set: anoikis (GO:0043276)
